# Hereditary cancer-predisposing syndrome

Organism: Homo sapiens
Source: Harmonizome dataset ClinVar Gene-Phenotype Associations
Set type: phenotype
Association: gene-phenotype associations by crowd-sourced curation
Measurement: genetic association by literature curation

Genes (35):
- ABRAXAS1 (abraxas 1, BRCA1 A complex subunit)
- APC (APC regulator of Wnt signaling pathway)
- ATM (ATM serine/threonine kinase)
- BARD1 (BRCA1 associated RING domain 1)
- BLM (BLM RecQ like helicase)
- BMPR1A (bone morphogenetic protein receptor type 1A)
- BRCA1 (BRCA1 DNA repair associated)
- BRCA2 (BRCA2 DNA repair associated)
- BRIP1 (BRCA1 interacting DNA helicase 1)
- CDH1 (cadherin 1)
- CDKN2A (cyclin dependent kinase inhibitor 2A)
- CHEK2 (checkpoint kinase 2)
- FANCC (FA complementation group C)
- FLCN (folliculin)
- MAX (MYC associated transcriptional regulator X)
- MLH1 (mutL homolog 1)
- MRE11 (MRE11 double strand break repair nuclease)
- MSH2 (mutS homolog 2)
- MSH6 (mutS homolog 6)
- MUTYH (mutY DNA glycosylase)
- NBN (nibrin)
- NF1 (neurofibromin 1)
- PALB2 (partner and localizer of BRCA2)
- PMS2 (PMS1 homolog 2, mismatch repair system component)
- PTEN (phosphatase and tensin homolog)
- RAD50 (RAD50 double strand break repair protein)
- RAD51C (RAD51 paralog C)
- SDHA (succinate dehydrogenase complex flavoprotein subunit A)
- SDHB (succinate dehydrogenase complex iron sulfur subunit B)
- SMAD4 (SMAD family member 4)
- STK11 (serine/threonine kinase 11)
- TMEM127 (transmembrane protein 127)
- TP53 (tumor protein p53)
- VHL (von Hippel-Lindau tumor suppressor)
- XRCC2 (X-ray repair cross complementing 2)

Link: http://purl.bioontology.org/ontology/SNOMEDCT/699346009
